Set: Hypernatremia
Species: Homo sapiens
Database: Enrichr library DisGeNET
Set type: genes associated with a disease
Resource: https://www.disgenet.org

Genes (19):
ADD1, AGT, AQP2, ARNT2, AVP, AVPR2, CRH, DSG1, FGFR1, GH1, HSD11B2, NR3C2, POMC, REN, RNU1-4, SGK1, SLC12A1, SLC12A2, SLC12A3
